Organism: Homo sapiens
Source: Harmonizome dataset DISEASES Text-mining Gene-Disease Association Evidence Scores
Set type: disease
Association: gene-disease associations from automated text-mining of biomedical literature
Measurement: association by text-mining

Genes (651):
TP53, TYMS, KRT20, KRAS, HRAS, IL2, TOP1, NRAS, KRT7, CDX2, CASP3, CDH1, CD86, ABCB1, CEACAM6, TGFB1, MSH2, EPCAM, MLH1, LGALS7, FN1, CD44, MUC2, SRC, CD4,
CHEK1, PTGS2, IGHV3-30, CCND1, BAX, TNFSF10, TNF, EGFR, SPACA5, VEGFA, CDKN1A, FURIN, ODC1, FASLG, AKT1, SI, SELE, CA7, LGALS3, TENT4A, BIRC5, NTS, HLA-B, B3GNT6, MX1,
ARHGEF28, NQO1, CASP9, ERBB2, ANXA5, GAST, CSF2, ALPG, ALPP, ALPL, GAL3ST4, PROM1, CASP8, MYLKP1, MUC1, CCNB1, AREG, GSTA1, DPYD, UPP1, MMP2, GLB1, GSTA2, MSH6, CEACAM1,
TSPO, IL17C, SRP68, GSTA4, ST6GAL1, CAMK2N2, GPA33, IFNA1, SYNE1, ZNF135, GSTA3, CLDN7, PCNA, HSPA4, DHFR, BCL2L1, PAOX, PARP1, HPSE, SLC10A3, GAL3ST3, FUT6, FGF2, ODAD3, MMP9,
IL1B, CDC25C, ICAM1, SAC3D1, CDK2, LCK, ZNF146, PLAU, HLA-A, TTYH2, HNF4A, UGT1A10, PCSK6, UGT1A8, HBA1, ABCC3, NBPF10, IMP3, ALB, CEACAM5, MRPL3, CHST4, CHPF, CAT, ACTB,
FOS, JUN, UGT1A9, CBS, HBA2, B4GALNT1, RAD17, PLP2, NR1I2, CES2, AHR, ITGA2, CLDN1, APOLD1, CTNNB1, ACTG1, PRRC2C, FUT4, CSK, MCRIP2, MRPS7, TERT, HSPA9, CYP3A4, RAB2B,
IL15, PMS2, YES1, UGT1A5, UGT1A4, KDR, MAGEE1, PPM1H, CDK1, MAP3K7CL, CLEC4G, CHGA, CALB2, B3GNT7, TXNRD1, ITGB1, TF, UGT1A1, UGT1A7, LGALS8, DUSP11, ABCA9, IGF1, PTHLH, PFKFB3,
MYC, FOXP3, CTNND1, MUC3A, ABCA10, ABCA6, HAS2, UGT1A3, VIP, NEK8, QTMAN, DACH1, UGT1A6, CASR, PTPN13, ZFTRAF1, LOX, SELP, OSGIN2, HSPH1, CDK4, RASA4, LAMP1, ART1, MS4A8,
FGFBP1, DNTT, ADAMTSL3, SST, APC, IGF2, DCN, PPAT, TPM1, MET, HSP90B1, MCM7, LGALS4, ESR1, FADD, TICAM2, CD24, EIF2AK3, GUSB, DCD, SENP3, TCFL5, CSN1S1, ASCL2, SYNJ2BP,
COL18A1, IL1A, MAPK8, MCM4, IL4, ELAC2, KLRK1, GPR139, B4GALNT2, CXCL10, GAL, HDAC9, PCSK9, RHOT2, SELL, XIAP, REEP5, AKR1C4, EIF4E, GART, SOD2, SMAD4, VANGL1, TPT1, SULT1E1,
FUT3, HIF1A, PFAS, CLDN8, BCAP29, SLC35A2, TYMP, NDUFAF2, PBK, RAB11FIP1, GRPR, B2M, RAB25, PPP1R9B, TJP1, CRYZ, GUCY2C, STAT3, POR, TERF2IP, NCAM1, JUP, TIMP1, MFGE8, KRT79,
LGALS1, PCSK7, SMUG1, DNMT3B, CTPS2, ITGAV, PYY, VCL, L1CAM, TFRC, CCDC68, CCKBR, SGK1, CREB5, COASY, DHDH, CYP1A1, FLT1, VDR, CD34, H3-3A, H3-3B, M6PR, FERMT1, COXFA4,
GINS4, UBD, KPTN, CD58, CXCR2, LEF1, PLG, CA9, PSMB4, AKR1B1, GALNT15, ZDHHC9, GRP, FTH1, IFNA2, NECTIN2, IL6, RTN4RL2, CFTR, ETS1, ST6GALNAC1, SEBOX, DUSP5, IL18, CDKN1B,
FASN, EPHB2, MIA2, PTEN, LAPTM4B, PFKFB4, SMC3, AFP, ABCG2, EIF2S1, CXCL8, ICAM2, UBE2V2, SCX, CHST5, CTNNA1, BNIP3, MYL12A, CCNB2, EEF1B2, ST3GAL1, AHCY, PLBD2, CDKN2A, CD226,
GUCA2B, SCN10A, CD276, NPR1, ABCA5, KCTD12, CCL21, RPSA, DESI2, RRM2B, MMP7, FUT5, MGAT4C, LEMD1, DTL, CD40, DCK, AMACR, ABI1, FTL, H3-7, PFKFB1, TSPAN8, PRF1, INS,
CNOT2, VCAM1, CPZ, FUT2, VEGFC, TRAC, EIF4EBP1, VAV3, RFC1, ADAP2, YWHAZ, GSTP1, BCAM, IL7, HAS3, PUF60, MIP, CD247, GPX4, CDY2A, QTRT1, PSAT1, GLI1, ABCA8, CTSD,
IGF2R, ZNF202, ST6GALNAC2, COL13A1, SYP, MCM2, MDM2, AAMP, RAB3D, MAP7, BCAT2, TAPBP, PGF, TNFSF4, BTF3, GPX1, SCRN1, AKR1C1, ADRM1, CGN, PF4, ARSH, ITPKB, SLCO6A1, NTSR1,
SDC2, CENPA, SULF1, BCL2, RNASEH2A, CHRDL2, CXCL3, ESR2, PIDD1, ITGAM, IFNA8, MLKL, LAIR2, ALDH1B1, UPRT, OCLN, HDAC8, ACP3, RHD, PLEKHB1, PTPRA, AXIN2, GRIN3B, WNT9A, CTAGE1,
PXN, CHKA, MUC5B, MVP, TXN, TOPORS, F2, HMGA2, SUPT20H, BATF3, PRB2, LTF, IL11RA, HSPA14, TGFB2, NAP1L1, MGMT, GLI2, H2AX, CXCL1, CDX1, RBM8A, GPX5, S100A4, CPD,
RBPMS, TMSB4X, NME2, H1-10, CD80, LTA4H, CTLA4, SOX21, MMP1, TJP2, PTPRT, TNS4, SASH1, LAMP2, ADORA3, TRAPPC10, FBN2, LY75, DEFA6, NMU, C1orf167, APOB, LONP1, KDM3A, CAD,
TGFBR2, MICA, INTU, CASP7, NME4, ENPP7, GPR39, NME3, UGT2B7, LCT, HEXB, CSGALNACT1, KLF5, CD79A, DECR1, ANPEP, TIMP2, MIF, PNPT1, CA4, NKX2-1, GSN, FCGBP, MTOR, CDC25A,
PMEL, SON, AKR1C2, CCNA2, CDC20, KRT18, IGFBP7, FHL2, PPIG, BMP4, LPO, SART3, LTBR, GSK3B, MIR145, ITGA5, IFNB1, EIF4G1, PDCL2, MIR186, CTSA, SLC15A4, TNC, IGFBP3, HSP90AA1,
CAVIN2, TCN1, CIAPIN1, GZMB, SELPLG, HMGB1, CD68, PF4V1, TMEFF2, CREB3L4, PLAUR, NAGPA, SELENOW, RGCC, TMPRSS11D, LYPD3, HOXB9, MTCH2, FPGS, SMAD2, GNAI2, CAV2, UNG, PCCA, POLI,
SNCG, NHP2, SMAD7, PLS1, RAB2A, PRDX6, CNMD, TUBB2A, DDT, CYTL1, GRM8, H1-5, ACVR2B, POLR2A, RRM2, MTDH, RIPK3, PDE3A, GLG1, ETHE1, FABP6, LALBA, TRO, PDP1, TUBB,
CALCOCO2, DNASE1L3, FKBP4, AP1G1, CFAP410, SLC2A6, TANK, TBPL1, TCN2, PDCD4, CCNC, EPRS1, SLC31A1, ST6GALNAC3, MAN2B1, ADM2, CSE1L, AGO1, FLOT2, MYCL, OLFM4, B4GALT1, NBPF1, MCM6, CAMK2G,
CYP2B6, FAP, CCM2, CLDN18, GRIK4, HSPA1A, P2RY6, ABCA2, SLC22A3, BMP5, FBXO32, GFRA1, SLCO1C1, SDF4, IFNG, TRADD, GP6, DSP, NEU2, TGM1, SLCO4A1, ATR, BBS2, GP5, PIWIL1,
CTNNBIP1

Gene list: colon carcinoma
A colon cancer that has_material_basis_in abnormally proliferating cells derives_from epithelial cells. (Human Disease Ontology, DOID_1520)
